Organism: Caenorhabditis elegans
Source: Gene Ontology annotations
Aspect: biological process
Evidence codes: IGI genetic interaction; IMP mutant phenotype

Genes annotated directly (2):
- srgp-1 (Rho-GAP domain-containing protein): involved in, IGI with hmp-2 PMID:21059849
- ulp-2 (Ubiquitin-like protease 2;Ubiquitin-like protease family profile domain-containing protein): involved in, IMP PMID:26412237

GO term: regulation of cell-cell adhesion involved in gastrulation
Any process that modulates the frequency, rate, or extent of attachment of a cell to another cell affecting gastrulation.
Identifier: GO:0070587
Parent terms: is a regulation of cell-cell adhesion
Regulates: regulates cell-cell adhesion involved in gastrulation
